Organism: Homo sapiens
Source: ChEA3 tissue library, innate immunity
Content: genes co-expressed with the factor in samples of this tissue

Co-expressed genes (300):
TRUB2, TIMM50, COQ4, NANOG, POLR1C, FARSA, ZNF169, ZNF850, OPA3, DNAJC22, ZNF790, ALG14, SPRYD7, UTP11, MTPAP, SYT12, MTO1, SHISAL2A, CEACAM22P, NOL9, ZNF383, RCL1, SLC35D4, ZNF562, XPNPEP3,
SEPTIN14, SCLY, PCDHGA8, MRPS17, CRX, AP4S1, MRPS23, SFXN2, AICDA, KLB, NFS1, DFFB, SLC27A5, GPLD1, TIMM8A, PMM2, NOC2L, KIR3DX1, SPRYD4, GTF2IP7, CEP76, CIAO3, DNAJA3, ZNF544, MTFMT,
MYH14, FAM221A, RDH13, TMEM156, RASSF6, EFCAB11, FBXL18, MRPS17P1, CCNB3P1, GDPGP1, NUDT6, GPN2, SEC14L6, HSD17B2, SLC28A2, UMPS, HINFP, WDR46, PKD1L2, NUP42, GUSBP3, METTL8, RP5-1198O20.5, ABCB9, RNPS1,
IZUMO2, ZNF576, ZSWIM1, FBXW12, RP11-307A17.2, PLPP2, TRIM72, ONECUT3, DPH2, DNAH14, BORCS8, RP11-286N22.8, GYG2P1, COG8, FSD2, EXOSC2, TAMM41, PANO1, MRPL48, ZNF557, BDH1, RP11-10O17.1, UBE2I, MRTO4, H2BC26,
MRPS25, OPRD1, COA7, FLJ42102, SPMIP5, RAD54L2, POU2AF1, AC004813.1, TMEM213, RP11-583F2.1, NDUFV3, GRWD1, THOC5, ZNF99, ZNF284, PCDHB1, UBE2Q2P1, ZNF835, PNO1, DGKB, TRIM41, MANSC1, C6orf141, WDR43, GRPEL1,
TRIM27, RP11-153I24.5, TFAP4, GGT6, ZNF587B, RP11-169L17.3, RP11-386I23.1, SEH1L, RP3-461F17.3, POLR3E, GALR1, SLC36A2, NOS1, ZNF490, ZYG11A, RBM22P2, NPFFR1, ERCC4, C15orf40, SLX4IP, GCNT3, ZNF16, RHD, UTP6, MPLKIP,
PDE12, INGX, MEIOC, C2orf81, SDR42E1, KARS1P3, MRPL38, PGBD4, MRPL4, CHRM5, ZNF765, DHODH, AIRIM, INO80C, ORC2, MLANA, FEM1A, MRPL42, STMND1, ELAPOR1, RP11-111M22.2, USHBP1, PIGL, POLR3H, AARD,
RP11-270M14.1, CLEC3A, PDZD7, SMIM31, ZNF7, POLR2D, XRCC2, TTC39C, LSG1, LRRC37A7P, INHBE, EIF2B2, AC008686.1, SCRG1, MRRF, ZNF556, C6orf132, ANKS4B, TRMT10B, CDH15, CNOT7, RAD51D, ZNF70, TMEM192, ZNF891,
PER2, KB-1980E6.2, ZNF26, PIGB, RP11-346I3.2, RP11-1016B18.1, CHST6, CYP4F8, ZNF583, NOS2P3, CYP1A2, BCL2L15, SCNN1A, HYKK, DDX51, FAM228B, IMP4, CTRC, FXN, C12orf60, RIPPLY3, FUT1, TSLIG1, CYB5R5, ZNF585B,
LRRC74B, EYS, KLK2, DLEU1, BYSL, SPINK9, GSDMB, LETM1, PUS1, SPATA6L, CTD-2521M24.4, CLPP, SHOX, PDE6A, PDP2, RP11-628J14.1, ZC3H8, CA5A, GABPB2, PCBD2, PPP1R13L, TMC2, CCDC198, GUSBP2, RP11-382D8.5,
RPS6KA5, RP11-44D5.1, CRYBB2P1, AFMID, SHC4, CATSPERG, COMP, DRC8, NOB1, KLRD1, ZNF121, AKR1B15, MPV17L, WDR12, YAF2, FOXL2NB, ZNF527, PIGR, CAPS, GTPBP10, SLC16A4, AC111200.2, PDE4C, AC017081.1, AC017081.3,
HSD17B13, POLD2, SLC60A2, TIPE1, WDR73, TMEM184A, MYH7B, NUP35, RP11-231P20.2, PTGES3L, KCNA7, C1orf167, ART4, ZNF674, SAG, ZNF814, MIX23, TMEM116, ADGRD2, ZNHIT1, AMER3, TYRO3, TOGARAM2, ADIPOQ, CTC-281F24.3

Transcription factor: ZNF584 (zinc finger protein 584)
